hsa-miR-4658
Homo sapiens, Harmonizome dataset TargetScan Predicted Nonconserved microRNA Targets

Link: http://www.targetscan.org/cgi-bin/targetscan/vert_70/targetscan.cgi?mirg=hsa-miR-4658
Set type: microRNA
Association: target gene-microRNA associations predicted using nonconserved miRNA seed sequences
Measurement: association by computational motif search

Genes (336):
PTPN22, SPOCK3, CCDC74A, CCDC74B, ISX, HADH, PACC1, TASOR2, SUB1, RSRP1, MLLT3, PTHLH, GKN2, GSTT2B, APOBEC3D, KBTBD6, GSTT2, PRELID1, RASSF9, SLC7A5, LRPPRC, SLITRK2, ZNF626, IL5RA, MID1,
CPM, EYS, SLC9A9, PDE1A, NUP43, PGM2, TGM2, PPP2R5C, GJA3, DAZL, FBLN1, GLI3, ARPP21, EPB41L2, PNO1, TIAL1, SLC35F4, SACK1A, UBTD2, SPART, SOAT1, IGF2, CNMD, SEPTIN3, BCL7A,
MARCHF8, MALT1, RIMKLA, LYPLAL1, ZCCHC2, DPP4, RALGAPA1, MYBPC1, RABGEF1, ST8SIA4, ZNF772, IQCJ, SCAI, INS-IGF2, UBE2D1, ACE2, BBOF1, AMIGO2, ARHGAP29, KRT74, PDCD7, ZMYND15, EHHADH, RASL12, TSHZ3,
ZHX1, CHD1, ANO4, SERPINA5, PCGF3, ISL2, TMEM233, MRPL17, MS4A14, C7, CDC14A, PSMD9, TRMT44, PCLO, DNAJB1, ASAH1, IAPP, TPGS2, RARB, CD96, LONRF1, PRTFDC1, ABTB2, ZNF555, BMP2K,
PIP4K2C, MACIR, MMP26, TSC22D1, DCAF11, CELF4, ERICH3, NPHS2, FCSK, ADAMTS4, ACOT13, PTCHD1, CRYBA2, UGT8, NOTCH3, MECOM, HTRA1, VCF2, DNER, CEACAM7, PNPLA1, L2HGDH, BCL11B, ZNF275, TNFSF9,
PLXNA4, SPHKAP, PBLD, SLC22A4, IFT70B, OOSP2, SMARCC1, RBM11, IGFL1, PHLDA1, MEI1, SLC26A4, EDN1, CYP19A1, PRSS8, DHFR2, ZNF668, IRS2, CDNF, VWA5B2, SLC25A43, NIN, GPM6B, FOXP3, KCNG4,
OSBPL1A, ATRN, LIPA, TNFAIP1, SRP68, SNX3, NUDT12, TRIM68, WLS, SLC37A1, ZCCHC14, DDAH1, MMRN1, RGR, GCNT1, SNAI3, UBA3, RBM8A, SNN, CALML4, SNAP91, CIPC, PCM1, LMTK1, HEATR1,
CLCA4, KALRN, CNOT6, C1orf115, GCFC2, ROCK2, TSEN15, MMP3, F13A1, WIPI2, MCF2L2, HPGD, MRPS18C, GBP1, PLEK, ESPNL, RAB10, POF1B, CARD10, ASXL1, POMP, HEPH, KYAT3, EDNRB, ERMAP,
CD177, KLF8, DRAXIN, STXBP5L, VIP, ST13, STK16, NRN1, CLDN6, FSHB, TLK1, GPR17, SMIM3, SLC71A1, RBMX, ADAT1, JRK, METTL6, SLC2A2, SBF2, SPATS2, PALS1, ZNF347, DNAJA1, NEBL,
GPR65, CIITA, FAM180A, PPP1R14C, TPD52L2, DIAPH2, NIT1, INTS7, PHF20L1, XPNPEP1, MAN2B2, HDGFL3, TTN, ZNF26, NLGN4Y, DCK, RXFP2, SIGLECL1, FASLG, FCMR, COQ10B, SAMD9, WNK3, PPM1B, KLF11,
LGSN, PHLDB2, RPS6KC1, GOT2, FBXL20, CCDC77, CTTNBP2NL, GRK3, LMO7, LINC02909, PPFIBP1, PSTPIP2, GIMAP1, DOCK4, DENND5A, PIK3IP1, TIMP2, RFC3, SLC26A1, ANKRD12, WASF1, CAPSL, UBN1, SOX1, IL6R,
CARD8, ZNF778, OLR1, RAVER2, PRSS23, OSBPL10, ELOVL6, SLC5A6, POLA1, CCKAR, MED26, CEP43, SGCG, CASP14, VDAC1, TMEM184B, CCDC39, SELENOI, SKIC3, POC1B, CCDC88C, GSG1L, MKLN1, SIRPB1, PRR20A,
C1orf56, ZNF500, KLHL6, PRR20E, PRR20D, PRR20C, PRR20B, IL33R, KLHL41, MLXIP, ANKRD28, ACTR1A, STIM2, LAMC2, CCK, TRAPPC8, FAM120C, MRRF, ADGRF3, CCDC191, SLC12A1, TCEAL6, FXN, NSD1, KCNT2,
KAT2B, HSF2, HLTF, SLCO1A2, SMAD9, ANO3, MS4A7, SLFN5, ETNK2, UBA5, SLC12A8
